# thymidine phosphorylase activity

Organism: Homo sapiens
Source: Gene Ontology annotations
Aspect: molecular function
Evidence codes: IBA biological aspect of ancestor; IDA direct assay; IEA electronic annotation; IMP mutant phenotype

Catalysis of the reaction: thymidine + phosphate = thymine + 2-deoxy-D-ribose 1-phosphate.

Genes annotated directly (3):
- UPP1 (uridine phosphorylase 1): enables, IEA
- TYMP (thymidine phosphorylase): enables, IDA PMID:1590793; IMP (occurs in leukocyte) PMID:9924029; IEA; IBA
- UPP2 (uridine phosphorylase 2): enables, IDA (part of dTMP catabolic process; has input thymidine) PMID:12849978

Identifier: GO:0009032
Parent terms: is a pyrimidine-nucleoside phosphorylase activity
